# Charcot-Marie-Tooth disease

Organism: Homo sapiens
Source: Human Protein Atlas

Genes (64):
- AARS1 (alanyl-tRNA synthetase 1)
- AIFM1 (apoptosis inducing factor mitochondria associated 1)
- ATP1A1 (ATPase Na+/K+ transporting subunit alpha 1)
- BAG3 (BAG cochaperone 3)
- CADM3 (cell adhesion molecule 3)
- CFAP276 (cilia and flagella associated protein 276)
- COX6A1 (cytochrome c oxidase subunit 6A1)
- DHTKD1 (dehydrogenase E1 and transketolase domain containing 1)
- DNM2 (dynamin 2)
- DYNC1H1 (dynein cytoplasmic 1 heavy chain 1)
- EGR2 (early growth response 2)
- FBLN5 (fibulin 5)
- FGD4 (FYVE, RhoGEF and PH domain containing 4)
- FIG4 (FIG4 phosphoinositide 5-phosphatase)
- GARS1 (glycyl-tRNA synthetase 1)
- GBF1 (golgi brefeldin A resistant guanine nucleotide exchange factor 1)
- GDAP1 (ganglioside induced differentiation associated protein 1)
- GJB1 (gap junction protein beta 1)
- GNB4 (G protein subunit beta 4)
- HARS1 (histidyl-tRNA synthetase 1)
- HK1 (hexokinase 1)
- HSPB1 (heat shock protein family B (small) member 1)
- HSPB8 (heat shock protein family B (small) member 8)
- IGHMBP2 (immunoglobulin mu DNA binding protein 2)
- INF2 (inverted formin 2)
- ITPR3 (inositol 1,4,5-trisphosphate receptor type 3)
- JAG1 (jagged canonical Notch ligand 1)
- KARS1 (lysyl-tRNA synthetase 1)
- KIF1B (kinesin family member 1B)
- LITAF (lipopolysaccharide induced TNF factor)
- LMNA (lamin A/C)
- LRSAM1 (leucine rich repeat and sterile alpha motif containing 1)
- MARS1 (methionyl-tRNA synthetase 1)
- MED25 (mediator complex subunit 25)
- MFN2 (mitofusin 2)
- MME (membrane metalloendopeptidase)
- MORC2 (MORC family CW-type zinc finger 2)
- MPV17 (mitochondrial inner membrane protein MPV17)
- MPZ (myelin protein zero)
- MTMR2 (myotubularin related protein 2)
- NAGLU (N-acetyl-alpha-glucosaminidase)
- NDRG1 (N-myc downstream regulated 1)
- NEFH (neurofilament heavy chain)
- NEFL (neurofilament light chain)
- PDK3 (pyruvate dehydrogenase kinase 3)
- PDXK (pyridoxal kinase)
- PLEKHG5 (pleckstrin homology and RhoGEF domain containing G5)
- PMP2 (peripheral myelin protein 2)
- PMP22 (peripheral myelin protein 22)
- POLR3B (RNA polymerase III subunit B)
- PRPS1 (phosphoribosyl pyrophosphate synthetase 1)
- PRX (periaxin)
- RAB7A (RAB7A, member RAS oncogene family)
- SBF1 (SET binding factor 1)
- SBF2 (SET binding factor 2)
- SH3TC2 (SH3 domain and tetratricopeptide repeats 2)
- SLC12A6 (solute carrier family 12 member 6)
- SLC25A46 (solute carrier family 25 member 46)
- SPG11 (SPG11 vesicle trafficking associated, spatacsin)
- SURF1 (SURF1 cytochrome c oxidase assembly factor)
- TRIM2 (tripartite motif containing 2)
- TRPV4 (transient receptor potential cation channel subfamily V member 4)
- VCP (valosin containing protein)
- YARS1 (tyrosyl-tRNA synthetase 1)
